# endoplasmic reticulum lumen

Organism: Caenorhabditis elegans
Source: Gene Ontology annotations
Aspect: cellular component
Evidence codes: EXP inferred from experiment; IBA biological aspect of ancestor; IDA direct assay; IEA electronic annotation; ISS sequence or structural similarity

The volume enclosed by the membranes of the endoplasmic reticulum.

Genes annotated directly (6):
- crld-1 (Protein disulfide isomerase crld-1): located in, EXP PMID:30407909; IEA
- dnj-27 (DnaJ homolog subfamily C member 10;Thioredoxin domain-containing protein): is active in, IBA | located in, IDA PMID:23641861; IEA
- dnj-7 (J domain-containing protein): located in, IEA; ISS PMID:12186849
- hsp-3 (Heat shock 70 kDa protein C): is active in, IBA | located in, IEA
- hsp-4 (Endoplasmic reticulum chaperone BiP homolog;Heat shock 70 kDa protein D): is active in, IBA | located in, ISS; IEA
- Y76B12C.3 (Selenoprotein F;Selenoprotein F/M domain-containing protein): is active in, IBA | located in, IEA

Genes annotated directly: located in, IEA (22):
phy-2, pdi-3, crt-1, F44E5.5, dnj-28, Y49E10.4, ooc-5, ges-1, pdi-2, txdc-12.2, hsp-70, tor-2, cest-17, F44E5.4, uggt-2, C14B9.2, let-268, uggt-1, tor-1, pdi-1, dpy-18, txdc-12.1

Genes annotated directly: is active in, IBA (4):
- H12D21.10 (EGF domain-specific O-linked N-acetylglucosamine transferase;Heparan N-sulfatase)
- F56A8.9 (CAB39 protein)
- F48E8.4 (MRH domain-containing protein)
- Y105E8A.2 (Endoplasmic reticulum lectin 1)

Genes annotated directly: located in, ISS; IEA (4):
- enpl-1 (Endoplasmin homolog)
- erp-44.2 (Endoplasmic reticulum resident protein 44.2)
- manf-1 (Mesencephalic astrocyte-derived neurotrophic factor homolog)
- pdi-6 (Protein disulfide-isomerase A6 homolog)

Further genes annotated to more specific terms (1):
csq-1

Identifier: GO:0005788
Synonyms: cisternal lumen; endoplasmic reticulum cisterna; ER cisterna; ER lumen
Parent terms: is a intracellular organelle lumen; part of endoplasmic reticulum
Child terms with annotated genes: sarcoplasmic reticulum lumen (1)
